# hsa-miR-224

Organism: Homo sapiens
Source: Harmonizome dataset TargetScan Predicted Conserved microRNA Targets
Set type: microRNA
Association: target gene-microRNA associations predicted using conserved miRNA seed sequences
Measurement: association by computational motif search

Genes (379):
GGNBP2, AFF3, MARCHF5, ZNF423, C8orf44, UNC119B, FAM177A1, ZDHHC20, DENND5B, ZNF174, RNF38, MAF1, RELN, SUCO, FGF14, EGR2, ISM1, APBA2, PTX3, USP3, U2SURP, PFKFB3, ZBTB14, NAP1L1, GPM6A,
DNM1, TTC3, NOTUM, ADAM17, HGSNAT, QKI, TMEM132B, H3-3B, STIMATE, ENAH, ARMCX2, CDS2, LMBR1, C19orf47, SMCHD1, PDCL, TMF1, NR4A1, ADAM22, NUAK1, OTUB2, PRDM4, HNRNPU, GPR180, ASCL4,
EIF2AK3, TMC7, KLLN, LYPLA1, RBM33, TMEM9B, KCTD2, GALNT2, CHP2, SLC4A4, PCSK9, SH3KBP1, COBLL1, SPPL3, WTAP, ADAMTS5, CEP85, KCTD12, KLHL23, HHLA1, TBX5, CPNE8, RASSF8, PHOSPHO2-KLHL23, TMX1,
YOD1, INIP, HIPK3, EPC2, RALA, NDUFA8, CSTF2, GPC4, DDX42, SLC25A12, TRIM9, ZNF207, DUSP11, GRIA4, CORO1C, KBTBD8, SLC17A5, OPHN1, HERC4, PLAG1, XPO5, FGB, PAPOLA, PRKCQ, SLC12A5,
MBD2, PDZD11, CYRIB, USP37, NEDD4L, ARHGAP21, RBFOX1, MAP4, GSK3B, NWD2, UNC13A, GDF11, ARHGEF12, KDM7A, HMOX2, ZNF507, KLK15, CASC3, NAPB, TRA2B, QTRT2, HOXD10, CCDC28B, EYA4, CCDC71,
ACSL4, BRPF3, MRPL42, BAZ2A, KCTD21, LGALSL, AZIN1, MYLIP, CBX6, GTSF1, NKX3-1, IRX2, KAT6A, HOXA11, ENC1, UBN2, NSMAF, NUP153, PHLPP1, IL1RN, HHLA2, DIO1, ID3, KIF23, SLC12A2,
DDX3X, CDK9, MAPK14, PHLPP2, SP7, C1orf52, DPYSL2, PDCD7, SORD, PIP4K2B, IGDCC3, EFNA3, TMC5, TREM1, GGA3, C1GALT1, PUS10, RBM10, GCH1, PLPP3, UBQLN1, ACIN1, AP2M1, RERE, UQCC6,
TMOD2, PIK3R3, CCDC178, CPSF6, CAST, MPEG1, KDELR1, PDE8A, SLCO2B1, SUPT16H, OCLN, AKIRIN1, ZFHX4, CRKL, RBBP5, FBXL20, DOT1L, ITSN1, UBQLN2, DDX52, TRAPPC10, SYNGR1, SMAD5, SDC4, PRPS2,
MBNL2, GFRA3, TMEM178B, GTPBP2, ECT2, MARF1, MYO5A, SMAD4, NAV2, LBR, SEMA4D, ANKRD12, PSD2, SGTA, RUFY3, HES5, WTIP, RPRD1A, HNRNPC, FZD5, TMEM108, LPAR5, RTCA, FAM135B, TRPC7,
FNDC5, LHX1, PRP4K, ANKRD40, GNAI3, SFRP2, HEBP1, IPO7, DNAJC8, CHST3, RNF121, L1CAM, SAR1A, TRIM40, SUFU, PPP1R2, RALGPS1, FBXL5, ARK2N, LRRTM3, HOXA5, OPCML, CCDC6, AMMECR1, CEP63,
CEP85L, AGRN, SHC3, ORC4, KCNH1, KPNA6, UHMK1, ZNF2, ABCC1, NFIB, RNF144B, DCAF10, PEBP1, UBE2G1, SPRY3, ADD2, EXOC5, PCGF5, WWC3, GIGYF2, DORIP1, NPAS4, SETD7, LRATD1, ATP11A,
GGA2, SPRYD3, MAP1B, MAFF, SIK3, APOOL, RAD23B, SERPINE1, ZNF618, ANK3, MAFG, IRS2, IRF2BP2, FAM217B, SEPTIN3, RANBP17, LCOR, ARL1, ZNF710, KPNA4, DPP8, UBE2Q1, TSN, KDM2A, EIF5A2,
CREBRF, ANGPT2, FAM120C, ANOS1, ZMAT3, CYB561A3, SPOPL, EIF5, RBM18, INO80D, DPYSL5, PPFIA4, TSPYL5, ZKSCAN8, ASB7, TEAD1, FOSB, SEC14L5, LRRC58, ZBTB34, HNRNPF, XYLT1, TBL1X, NFIA, PCYT1B,
NUFIP2, GID4, GABRE, TNRC6A, PCNX1, HOXB3, GPR173, ULK2, MMS22L, SH3TC2, PHF6, EPHB2, DESI2, PHIP, TOMM20, NRP2, MARCKS, CBX7, NR4A3, ACVR1C, MBNL1, BCL2, SYT2, REPS2, PJA2,
ZNF532, TRABD2B, POU2F1, POU6F1, LPP, RTL6, CBX5, DCP2, TOR1AIP2, ZNF24, ANKRD52, MBNL3, RPS6KA3, SNX27, RORA, GREM1, FUT9, ESS2, SELENOI, TMEM135, MCTS1, ATG13, NCS1, CREBZF, ATP2B4,
ARFGEF3, CBL, AFF4, EHF

Link: http://www.targetscan.org/cgi-bin/targetscan/vert_70/targetscan.cgi?mirg=hsa-miR-224
